Organism: Homo sapiens
Source: miEAA, miRTarBase mature

microRNAs (43):
hsa-miR-153-5p, hsa-miR-4680-5p, hsa-miR-196b-5p, hsa-miR-15b-3p, hsa-miR-4446-5p, hsa-miR-4478, hsa-miR-4768-3p, hsa-miR-196a-5p, hsa-miR-579-3p, hsa-miR-6806-5p, hsa-miR-6808-5p, hsa-miR-664b-3p, hsa-miR-3929, hsa-miR-1827, hsa-miR-423-3p, hsa-miR-3129-5p, hsa-miR-7158-3p, hsa-miR-665, hsa-miR-4761-5p, hsa-miR-4280, hsa-miR-382-3p, hsa-miR-6884-5p, hsa-miR-940, hsa-miR-1250-3p, hsa-miR-7160-5p,
hsa-let-7d-5p, hsa-miR-199a-3p, hsa-miR-4524b-5p, hsa-miR-6893-5p, hsa-miR-203b-3p, hsa-miR-374b-3p, hsa-miR-485-5p, hsa-miR-6746-5p, hsa-miR-4742-3p, hsa-miR-4722-5p, hsa-miR-4999-5p, hsa-miR-199b-3p, hsa-miR-142-3p, hsa-miR-3679-3p, hsa-miR-4649-3p, hsa-miR-4524a-5p, hsa-miR-2355-5p, hsa-miR-6771-5p

microRNA set: SLC30A6
